# NAD transport

Organism: Nakaseomyces glabratus CBS 138
Source: Gene Ontology annotations
Aspect: biological process
Evidence codes: IMP mutant phenotype

The directed movement of nicotinamide adenine dinucleotide into, out of or within a cell, or between cells, by means of some agent such as a transporter or pore; transport may be of either the oxidized form, NAD, or the reduced form, NADH.

Genes annotated directly (3):
- TNA1 (Tna1p): acts upstream of or within, IMP PMID:19451228
- TNR1 (nucleobase cation symporter-1 family protein): acts upstream of or within, IMP PMID:19451228
- TNR2 (nucleobase cation symporter-1 family protein): acts upstream of or within, IMP PMID:19451228

Identifier: GO:0043132
Synonyms: NAD (oxidized) transport; NAD (reduced) transport; NADH transport; nicotinamide adenine dinucleotide transport; oxidized NAD transport; oxidized nicotinamide adenine dinucleotide transport
Parent terms: is a adenine nucleotide transport
